WAY-302684
Homo sapiens, Probes & Drugs

Targets (11):
- TSHR (thyroid stimulating hormone receptor): biochemical pActivity 6.4
- HSD17B10 (hydroxysteroid 17-beta dehydrogenase 10): biochemical pActivity 4.75
- MAPK1 (mitogen-activated protein kinase 1): biochemical pActivity 5.3
- MAPT (microtubule associated protein tau): biochemical pActivity 4.93
- LEF: biochemical pActivity 5.3
- AMPC: biochemical pActivity 6.1
- ALOX15 (arachidonate 15-lipoxygenase): biochemical pActivity 4.9
- HPGD (15-hydroxyprostaglandin dehydrogenase): biochemical pActivity 4.4
- HTT (huntingtin): biochemical pActivity 4.45
- RORC (RAR related orphan receptor C): biochemical pActivity 5.1
- KDM4E (lysine demethylase 4E): biochemical pActivity 4.45
